# 1-acylglycerophosphocholine O-acyltransferase activity

Organism: Macaca mulatta
Source: Gene Ontology annotations
Aspect: molecular function
Evidence codes: IBA biological aspect of ancestor; IEA electronic annotation

Catalysis of the reaction: 1-acyl-sn-glycero-3-phosphocholine + acyl-CoA = phosphatidylcholine + CoA.

Genes annotated directly (2):
- LPCAT3 (lysophosphatidylcholine acyltransferase 3): enables, IBA; IEA
- TAFAZZIN (tafazzin, phospholipid-lysophospholipid transacylase): enables, IEA; IBA

Genes annotated directly: enables, IEA (5):
LPCAT1, LPCAT2, LPCAT4, MBOAT2, PRDX6

Identifier: GO:0047184
Parent terms: is a acyltransferase activity, transferring groups other than amino-acyl groups
